Phenotype: Frontotemporal cerebral atrophy
Species: Homo sapiens
Database: Human Phenotype Ontology gene annotations
Description: Atrophy (wasting, decrease in size of cells or tissue) affecting the frontotemporal cerebrum.
Identifier: HP:0006892
Synonyms: Cerebral atrophy, frontotemporal
Parent terms: is a Cerebral atrophy

Genes with this phenotype in their diseases (17):
- ATP1A3 (ATPase Na+/K+ transporting subunit alpha 3): developmental and epileptic encephalopathy 99 (OMIM:619606, 2/16)
- CHMP2B (charged multivesicular body protein 2B): Behavioral variant of frontotemporal dementia (ORPHA:275864, very frequent); Progressive non-fluent aphasia (ORPHA:100070, very frequent)
- COG4 (component of oligomeric golgi complex 4): COG4-CDG (ORPHA:263501, frequent); COG4-congenital disorder of glycosylation (OMIM:613489, 1/1)
- GABRA5 (gamma-aminobutyric acid type A receptor subunit alpha5): developmental and epileptic encephalopathy, 79 (OMIM:618559, 1/2)
- GRN (granulin precursor): Behavioral variant of frontotemporal dementia (ORPHA:275864, very frequent); Progressive non-fluent aphasia (ORPHA:100070, very frequent)
- HSD17B10 (hydroxysteroid 17-beta dehydrogenase 10): HSD10 disease, infantile type (ORPHA:391428, occasional)
- IFT56 (intraflagellar transport 56): biliary, renal, neurologic, and skeletal syndrome (OMIM:619534, 1/6)
- MAPT (microtubule associated protein tau): Behavioral variant of frontotemporal dementia (ORPHA:275864, very frequent); Progressive non-fluent aphasia (ORPHA:100070, very frequent)
- PLA2G6 (phospholipase A2 group VI): PLA2G6-related neurodegeneration, adult-onset (ORPHA:199351, frequent); autosomal recessive Parkinson disease 14 (OMIM:612953)
- PRKAR1B (protein kinase cAMP-dependent type I regulatory subunit beta): PRKAR1B-related neurodegenerative dementia with intermediate filaments (ORPHA:412066, occasional)
- PSEN1 (presenilin 1): Behavioral variant of frontotemporal dementia (ORPHA:275864, very frequent); Progressive non-fluent aphasia (ORPHA:100070, very frequent)
- RCC1 (regulator of chromosome condensation 1): infection-induced acute-onset axonal neuropathy (OMIM:621333, 2/5)
- SPG21 (SPG21 abhydrolase domain containing, maspardin): Autosomal recessive spastic paraplegia type 21 (ORPHA:101001, frequent)
- SQSTM1 (sequestosome 1): Behavioral variant of frontotemporal dementia (ORPHA:275864, very frequent)
- TMEM106B (transmembrane protein 106B): Behavioral variant of frontotemporal dementia (ORPHA:275864, very frequent); Progressive non-fluent aphasia (ORPHA:100070, very frequent)
- TREM2 (triggering receptor expressed on myeloid cells 2): Behavioral variant of frontotemporal dementia (ORPHA:275864, very frequent); Progressive non-fluent aphasia (ORPHA:100070, very frequent)
- VCP (valosin containing protein): Behavioral variant of frontotemporal dementia (ORPHA:275864, very frequent); Progressive non-fluent aphasia (ORPHA:100070, very frequent)
